Gene list: regulation of hemoglobin biosynthetic process
Species: Homo sapiens
Database: Harmonizome dataset GO Biological Process Annotations 2025
Description: Any process that modulates the frequency, rate or extent of the chemical reactions and pathways resulting in the formation of hemoglobin, an oxygen carrying, conjugated protein containing four heme groups and globin. (Gene Ontology, GO_0046984)
Link: http://amigo.geneontology.org/amigo/term/GO:0046984
Set type: biological process
Association: gene-biological process associations from curated gene annotations
Measurement: association by literature curation

Genes (7):
KLF4 PRMT1 LDB2 SLC6A9 ABCB10 EIF2AK1 SLC25A37
